Organism: Dictyostelium discoideum
Source: Gene Ontology annotations
Aspect: biological process
Evidence codes: IMP mutant phenotype

Genes annotated directly (5):
- dpoA (prolyl oligopeptidase): involved in, IMP PMID:20567601
- DDB_G0271760 (hypothetical protein): acts upstream of or within, IMP PMID:20567601
- impa1 (inositol monophosphatase): involved in, IMP (directly regulates phosphatidylinositol biosynthetic process) PMID:19383941
- ITPK1 (inositol 1,3,4-triphosphate 5/6 kinase): acts upstream of or within, IMP PMID:20567601
- mipp1 (multiple inositol polyphosphate phosphatase): acts upstream of or within, IMP PMID:20567601

Further genes annotated to more specific terms (2):
DDB_G0291342, dgkA

GO term: response to lithium ion
Any process that results in a change in state or activity of a cell or an organism (in terms of movement, secretion, enzyme production, gene expression, etc.) as a result of a lithium (Li+) ion stimulus.
Identifier: GO:0010226
Parent terms: is a response to metal ion
Child terms with annotated genes: cellular response to lithium ion (2)
